vitamin E binding
Homo sapiens, Gene Ontology annotations

Binding to a vitamin E, tocopherol, which includes a series of eight structurally similar compounds. Alpha-tocopherol is the most active form in humans and is a powerful biological antioxidant.

Identifier: GO:0008431
Synonyms: tocopherol binding
Parent terms: is a vitamin binding; is a heterocyclic compound binding
Aspect: molecular function
Evidence codes: IBA biological aspect of ancestor; IDA direct assay; IEA electronic annotation; IPI physical interaction; ISS sequence or structural similarity; NAS non-traceable author statement; TAS traceable author statement

Genes annotated directly (4):
- AFM (afamin): enables, IPI with (+)-alpha-tocopherol, gamma-tocopherol PMID:12463752; IDA PMID:15952736; IBA
- NPC1L1 (NPC1 like intracellular cholesterol transporter 1): enables, IDA PMID:28315682
- SEC14L2 (SEC14 like lipid binding 2): enables, NAS PMID:10829015
- TTPA (alpha tocopherol transfer protein): enables, TAS PMID:7887897; ISS; IBA; IEA
